microRNA set: ANKRD40
Species: Homo sapiens
Database: miEAA, miRTarBase mature

microRNAs (70):
- hsa-let-7e-5p
- hsa-miR-1247-3p
- hsa-miR-1273h-5p
- hsa-miR-128-3p
- hsa-miR-1282
- hsa-miR-149-3p
- hsa-miR-1827
- hsa-miR-1914-3p
- hsa-miR-216a-3p
- hsa-miR-27a-3p
- hsa-miR-27b-3p
- hsa-miR-30b-3p
- hsa-miR-30c-1-3p
- hsa-miR-30c-2-3p
- hsa-miR-340-5p
- hsa-miR-362-5p
- hsa-miR-3679-3p
- hsa-miR-3681-3p
- hsa-miR-3689a-3p
- hsa-miR-3689b-3p
- hsa-miR-3689c
- hsa-miR-3929
- hsa-miR-3941
- hsa-miR-4452
- hsa-miR-4478
- hsa-miR-4534
- hsa-miR-4649-3p
- hsa-miR-466
- hsa-miR-4668-3p
- hsa-miR-4672
- hsa-miR-4722-5p
- hsa-miR-4728-5p
- hsa-miR-4731-3p
- hsa-miR-4768-3p
- hsa-miR-4779
- hsa-miR-4801
- hsa-miR-485-5p
- hsa-miR-495-3p
- hsa-miR-500a-5p
- hsa-miR-500b-5p
- hsa-miR-513a-5p
- hsa-miR-5194
- hsa-miR-548c-3p
- hsa-miR-5688
- hsa-miR-5707
- hsa-miR-6499-3p
- hsa-miR-665
- hsa-miR-6738-5p
- hsa-miR-6779-5p
- hsa-miR-6780a-5p
- hsa-miR-6782-5p
- hsa-miR-6785-5p
- hsa-miR-6788-5p
- hsa-miR-6799-5p
- hsa-miR-6808-5p
- hsa-miR-6883-5p
- hsa-miR-6884-5p
- hsa-miR-6893-5p
- hsa-miR-6894-5p
- hsa-miR-7-1-3p
- hsa-miR-7-2-3p
- hsa-miR-7106-5p
- hsa-miR-7154-3p
- hsa-miR-7160-5p
- hsa-miR-765
- hsa-miR-766-5p
- hsa-miR-7847-3p
- hsa-miR-887-5p
- hsa-miR-890
- hsa-miR-940
